Organism: Sus scrofa
Source: Gene Ontology annotations
Aspect: molecular function
Evidence codes: IBA biological aspect of ancestor; IEA electronic annotation

Genes annotated directly (3):
- IMPDH1: enables, IEA; IBA
- GMPR2 (guanosine monophosphate reductase 2): enables, IEA
- IMPDH2: enables, IEA

GO term: IMP dehydrogenase activity
Catalysis of the reaction: inosine 5'-phosphate + NAD+ + H2O = xanthosine 5'-phosphate + NADH + H+.
Identifier: GO:0003938
Parent terms: is a oxidoreductase activity, acting on the CH-OH group of donors, NAD or NADP as acceptor
